GO0030529 ribonucleoprotein complex
Mus musculus, miEAA, miRWalk GO mature

microRNAs (24):
mmu-miR-199b-3p mmu-miR-1a-3p mmu-miR-136-5p mmu-let-7b-5p mmu-miR-297a-5p mmu-miR-9-5p mmu-miR-34a-5p mmu-miR-216a-5p mmu-miR-223-3p mmu-miR-451a mmu-miR-324-3p mmu-miR-340-5p mmu-miR-362-5p mmu-miR-15a-5p mmu-miR-541-5p mmu-miR-124-3p mmu-miR-301b-3p mmu-miR-24-3p mmu-miR-149-5p mmu-miR-483-3p mmu-miR-190a-5p mmu-miR-30e-5p mmu-miR-181a-5p mmu-miR-425-5p
